Relations of Homo sapiens DUS2 in MSigDB transcription factor motif sets, through Pathway Commons

DUS2 has its expression controlled by ATF2; ATF3; CREB1; JUN.